Organism: Saccharomyces cerevisiae S288C
Source: Alliance of Genome Resources disease annotations
Evidence codes: IEA electronic annotation

Associated genes (1):
- DYN1 (dynein heavy chain): implicated via orthology, IEA based on DYNC1H1 (Hsa)

Disease: complex cortical dysplasia with other brain malformations 13
A complex cortical dysplasia with other brain malformations characterized by global developmental delay with impaired intellectual development that has material basis in heterozygous mutation in the DYNC1H1 gene on chromosome 14q32.31.
Identifier: DOID:0070043
Synonyms: autosomal dominant intellectual developmental disorder 13; autosomal dominant mental retardation 13; autosomal dominant mental retardation 13, with neuronal migration defects; autosomal dominant mental retardation with neuronal migration defects; autosomal dominant non-syndromic intellectual disability 13; CDCBM13
Parent terms: is a autosomal dominant disease; is a complex cortical dysplasia with other brain malformations
